Motor Cortex-cluster-VIP+ COL4A3+ Layer 5-6 GABAergic Neuron
Homo sapiens, Enrichr library Azimuth 2023

Set type: marker genes of a cell type
Resource: https://azimuth.hubmapconsortium.org/

Genes (9):
- SLC22A3 (solute carrier family 22 member 3)
- CFAP68 (cilia and flagella associated protein 68)
- CBLN4 (cerebellin 4 precursor)
- UNC13C (unc-13 homolog C)
- COL4A3 (collagen type IV alpha 3 chain)
- GRM8 (glutamate metabotropic receptor 8)
- NPR3 (natriuretic peptide receptor 3)
- VCAN (versican)
- ABI3BP (ABI family member 3 binding protein)
